Phenotype: occiput
Species: Drosophila melanogaster
Database: FlyBase phenotype annotations (phenotypic class, or the anatomical structure affected)
Description: The back of the head between the vertex (dorsally), the postocciput (ventrally) and the postgena (laterally).
Identifier: FBbt:00004492
Parent terms: is a sclerite; part of adult head capsule
Child terms with annotated genes: supracervical bristle (3)

Genes whose perturbation gives this phenotype (3):
- Antp::Scr: Antp::Scr<G17.hs> PMID:8101003; Antp::Scr<G26.hs> PMID:8101003
- Abd-B (Abdominal B): Abd-B<iab7-SGA>
- Scr (Sex combs reduced): Scr<hs.PG> (larval stage) PMID:8095481

Further genes annotated to more specific terms (2):
Dfd, lab
